GO term: type I activin receptor binding
Species: Mus musculus
Database: Gene Ontology annotations
Description: Binding to a type I activin receptor.
Identifier: GO:0070698
Parent terms: is a activin receptor binding
Aspect: molecular function
Evidence codes: IEA electronic annotation; IPI physical interaction; ISO sequence orthology

Genes annotated directly (3):
- Nodal (nodal growth differentiation factor): enables, IEA; ISO
- Cripto (cripto, EGF-CFC family member): enables, IPI with UniProtKB:P36896 PMID:11389842; IPI with UniProtKB:P36896 PMID:12052855
- Smad6 (SMAD family member 6): enables, IEA; ISO
